# immature anterior macula

Organism: Danio rerio
Source: ZFIN single-gene phenotypes, by affected structure or process
Aspect: zebrafish anatomy

Is an otic sensory epithelium that will develop into the mature anterior macula.

Genes whose perturbation gives this phenotype (1):
- kars1 (lysyl-tRNA synthetase 1): (flattened) kars1<omf1/omf1> (NHGRI-1) ZDB-PUB-210629-14

Identifier: ZFA:0001096
Synonyms: immature anterior maculae
Parent terms: is a anatomical entity; is a otic sensory epithelium; part of immature macula
